Organism: Homo sapiens
Source: miEAA, NPInter mature

microRNAs (1):
- hsa-miR-488-3p

microRNA set: AC068987.1
